Organism: Homo sapiens
Source: miEAA, miRWalk GO mature

microRNAs (11):
hsa-miR-215-5p, hsa-miR-335-5p, hsa-miR-34a-5p, hsa-miR-1180-3p, hsa-miR-484, hsa-let-7c-5p, hsa-miR-10b-5p, hsa-miR-3648, hsa-miR-331-3p, hsa-miR-199a-3p, hsa-miR-192-5p

microRNA set: GO0046920 alpha 1 >3 fucosyltransferase activity
